FAS
Homo sapiens, miEAA, miRTarBase mature

microRNAs (16):
- hsa-miR-196b-5p
- hsa-miR-504-5p
- hsa-miR-21-5p
- hsa-miR-106b-5p
- hsa-miR-320a-3p
- hsa-miR-23a-3p
- hsa-miR-19b-3p
- hsa-miR-92a-2-5p
- hsa-miR-92a-1-5p
- hsa-miR-106a-5p
- hsa-miR-146a-5p
- hsa-miR-17-5p
- hsa-miR-98-5p
- hsa-miR-18a-5p
- hsa-miR-133b
- hsa-miR-19a-3p
